Organism: Homo sapiens
Source: Enrichr library Azimuth 2023
Set type: marker genes of a cell type
Resource: https://azimuth.hubmapconsortium.org/

Genes (9):
SAMSN1, KYNU, LYZ, PLAUR, AREG, FCN1, IL1B, AOAH, SLC11A1

Set: Adipose-L2-hMono1
